GO term: negative regulation of synaptic transmission
Species: Bos taurus
Database: Gene Ontology annotations
Description: Any process that stops, prevents, or reduces the frequency, rate or extent of synaptic transmission, the process of communication from a neuron to a target (neuron, muscle, or secretory cell) across a synapse.
Identifier: GO:0050805
Synonyms: down regulation of synaptic transmission; down-regulation of synaptic transmission; downregulation of synaptic transmission
Parent terms: is a negative regulation of cell communication; is a negative regulation of signaling; is a modulation of chemical synaptic transmission
Regulates: negatively regulates chemical synaptic transmission
Child terms with annotated genes: negative regulation of synaptic transmission, cholinergic (1); negative regulation of synaptic transmission, glutamatergic (3); long-term synaptic depression (6)
Aspect: biological process
Evidence codes: ISS sequence or structural similarity

Genes annotated directly (1):
- ADIPOQ (adiponectin, C1Q and collagen domain containing): involved in, ISS

Further genes annotated to more specific terms (10):
- PRRT1 (proline rich transmembrane protein 1)
- COLQ (collagen like tail subunit of asymmetric acetylcholinesterase)
- ATAD1 (ATPase family AAA domain containing 1)
- SLC24A1 (solute carrier family 24 member 1)
- SLC24A2 (solute carrier family 24 member 2)
- ARF1 (ADP ribosylation factor 1)
- PICK1 (protein interacting with PRKCA 1)
- DRD4 (dopamine receptor D4)
- DRD2 (dopamine receptor D2)
- SORCS2 (sortilin related VPS10 domain containing receptor 2)
